Organism: Homo sapiens
Source: ChEA3 tissue library, adipose
Content: genes co-expressed with the factor in samples of this tissue

Co-expressed genes (300):
CHTOP, SEPTIN3, SLC12A5, PTMAP5, R3HDM2, MC1R, KCNN2, AL365273.1, MYB, RBBP4P2, CTC-250P20.2, ESRRAP2, NKX6-2, RBM4B, PIGBOS1, ENHO, BMS1P12, UGT1A6, SLC68A1, KCNJ10, NKX2-2, KHDRBS2, TSSK1B, CWC15, TUBA3D,
GAD1, ZC3H12B, KRT6C, ALKBH6, GPS2, OVOL1, SLC6A19, BRD3OS, SLC6A17, RBFOX1, CLCA1, NAA60, METTL17, LYPD8, RP11-574K11.31, SMIM31, HHATL, SCN3A, CTTNBP2NL, RHBDL2, CYP4F2, RP3-370M22.8, VSTM2A, MATN1, PIK3R6,
RUNDC3A, RP11-274B21.13, FOXD3, TRIOBP, RNF126P1, FIGNL2, MYCN, VPS11, RAB3A, PPP1R9B, IRF6, ZCCHC18, SPNS1, RGS8, RP11-481L19.3, IRF2BP2, RP5-1099D15.1, GRIP2, RP11-353N4.5, C3orf86P, APOA1, RP11-795F19.5, FRMPD3, KCNC2, EMG1,
PNOC, MT3, FAM90A12, YTHDF3, KRT8P46, SHISA6, RP13-210D15.4, PSPC1P1, RP11-81A22.5, CLCA4, MGAM2, SERTM2, HNRNPA1P57, CTB-167G5.6, FSTL5, MUC22, CFAP47, CTD-2207L17.1, UPK1A, RNASE3, RP11-574E24.3, LY6D, TMEM191C, CLVS2, MYADM,
ZP3RP, ENPP7P5, NOL12, SNUPN, SPECC1L-ADORA2A, AC000095.12, ABHD16A, LDC1P, ANKFN1, CALML3, ST13P15, RP11-106M3.2, MT1X, PPP1R2, RPL23AP1, AC007272.3, E2F4, TINCR, RSU1P2, AC093642.5, LRRC74BNL, GPR61, RETNLB, RFPL2, RP11-384K6.6,
CTD-2666L21.1, PDE4DIPP4, ANKRD18CP, KCNK4, HNRNPA1P76, CATSPERZ, TSGA13, CA7, PARGP1, ZCCHC12, FAM3D, TRGV3, PTMAP4, RP11-123K3.4, TRIM31, IFITM4P, HNRNPA1P5, OR52H2P, SLC39A12, LMAN1L, OR5BA1P, KRTAP5-2, RP11-756A22.7, CPLX3, ANTXRLP1,
HCG22, OR6F1, MAG, RP1-37E16.12, MRPL35P3, CEACAM20, KCNQ2, SIGLEC14, DPPA2P4, AC243587.1, HMGN2P5, FAM25A, ZNF705A, ATP13A4, LA16C-60H5.7, AC144568.4, APOA4, RP11-1223D19.2, GLUD1P6, MT1DP, PPP1R2P1, CTC-295J13.3, SPINK7, CDX1, PPIEL,
TRGV1, RP11-605P22.1, RP11-23J9.6, RP11-834C11.7, RAB40AL, CCDC192, RP11-741G21.1, RP11-613H2.1, LILRA4, DEFB109D, C10orf143, RP3-391O22.3, ALPI, OOSP1, UGT2B17, RP11-343C2.7, KCNJ4, OR2A4, C3orf85, RP11-260N14.1, RP11-474N8.9, KIZ, DEFB109B, AF001550.9, RAB28P5,
RP11-303G3.6, ANKRD62P1, LCT, RFPL1, TRGV2, RP11-193F5.4, RP11-213G2.1, CCDC175, ACSM5P1, CYP4A26P, RP11-340E6.1, EEF1DP2, LGALS9DP, UBE2L2, AC005779.2, RP11-403I13.9, CTD-2285G11.1, RP11-404P21.9, PARP4P3, FAM25BP, RP11-322E11.6, RP11-96L14.7, EVX1, UBE2L4, DASS-23B5.1,
RP11-402G3.5, RP11-77K12.5, ZNF839P1, GRM5, RP11-84A14.6, RP11-15B24.3, RP11-407P15.1, BRINP3, PFN1P3, SI, RP11-672F9.1, AC007389.1, SLC17A6, RP3-465N24.5, AC025263.3, RP11-433C9.3, DEFA6, TRPV5, RP3-511B24.5, RP11-157L3.6, SIGLEC22P, RP11-104G3.2, ACKR5, CHRM1, SLC50A1,
HNRNPA1P7, ENPP7P3, LINC00674, TMEM132D, NUS1P2, RP11-586K12.13, CYP4A27P, ENPP7P4, XX-FW81066F1.2, SULT1A3, RP11-392E22.5, SPTLC1P1, DEFB131A, RP11-403I13.4, GIMD1, RP11-885B4.2, GLYCAM1, RP11-108M9.5, RP11-425L10.1, CCL27, PGBD4P3, RPL23AP2, NR2E3, ABCB1, CEP164P1,
OR51B5, CNIH2, HSFY2, HMGN2P38, RP11-454P7.3, MRPL42P4, TRGV4, LAMP5, AC009120.3, NBPF5P, GCSHP3, RP11-64D22.5, RPL23AP87, ENPP7P1, GPR79P, AC055876.1, CDH9, PAIP2, CAMK2A, INHCAP, FAM238A, ALPP, FAM91A3P, RP11-643G16.4, BMS1P7

Transcription factor: MAX (MYC associated transcriptional regulator X)
